ZNF845 (zinc finger protein 845)
Homo sapiens, ChEA3 tissue library, adipose

Content: genes co-expressed with the factor in samples of this tissue

Co-expressed genes (300):
DGCR5, ZNF28, MRPS31P5, ARHGAP11B, FAM86B3P, ZNF813, RP11-69H7.2, GALNT11, UBE2Q2P16, STARD5, L3MBTL3, SPDYE6, GUSBP1, NBPF12, ZNF14, DISC1, MNAT1, LIMD1, PLCL2, ZNF551, ABHD11, ZNF322, RBBP4P1, TTC4, RP11-212P7.1,
SIRPB2, CD38, MED23, KNOP1, HAPSTR1, ANKRD42, SUGT1, ST7, L3HYPDH, FAM91A1, NXF3, FAM220A, CALM2P2, EIF4ENIF1, RALGPS1, RP11-608O8.2, KRT8P15, R3HCC1L, SHLD2P2, GPN2, BSN, CTC-329H14.1, GLRX3P2, RP11-134E15.2, RP5-837J1.1,
DPY19L4, TOX4P1, RP11-288G3.3, ENPP7P9, AC012512.1, OTOGL, ABHD17AP4, RAG1, RSU1P1, TMC1, RP11-889L3.1, ZNF438, RP11-490H24.5, GLUD2, CTSV, ZFP90, LAT, DNAJB12, WFDC11, HSD3BP5, UBE2HP1, AC004980.7, RP11-226E21.4, TSSK6, GCNT2,
ZNF267, MOV10L1, DNAJB5P1, PTEN, HSPA14, ZNF689, OR2C3, ZNF816, ZNF57, RP11-468E2.2, PRIM2, TCAP, SP6, SRA1, EIF2AK3, RP11-411B6.6, SNHG33, KIF27, CASP8AP2, OBI1, BMS1P4, KCTD6, EPHA1, MRPS31P4, PPP2R2D,
RP11-15H20.8, SPATA31C1, PPP1R2, AC092835.2, PRPF18, SCAMP1, RP11-27I1.4, TRAPPC8, ZNF550, RPSAP41, SLC30A5, RP11-111F5.5, PARGP1, PTCHD3P1, LRRC37A15P, RPL23AP64, GNRHR, ESYT3, AC130709.1, YTHDF3, RP11-145E5.5, CATSPERH, GRK4, LRRC7, RP11-23J9.7,
PARG, PHLPP2, UBXN8, CDH9, SRP54-AS1, AC004381.8, TPTE2P5, CTD-2547E10.6, KCNJ13, RP11-50E11.2, RP11-100G15.12, ZNF718, BMS1P22, RP11-506B6.7, ZNF77, ARK2N, CSNK1G1, RPL23AP53, CEP164P1, SPTLC1P1, RNY4P13, CCDC150P1, H3P4, LMBR1, ANKRD18CP,
SNX18P26, NLRP12, ANTXRLP1, LINC00674, RP11-157F24.1, RP11-815J4.6, CTNNA2, RP11-55J15.2, BMS1P2, CCDC196, ST3GAL1P1, RP11-453E17.3, RPL23AP11, ENPP7P4, RP11-6B6.3, GJA9, EAF1, RP11-613H2.1, COX7BP2, SMURF2P1, RP11-848G14.2, CTD-2313N18.7, RP11-307N16.6, RP11-697N18.3, RP11-508N22.9,
TRGV1, MED6, RP11-15B24.3, RPL23AP34, GPR79P, PFN1P4, KRT18P7, RSU1P3, AC023908.1, ZP3RP, RPL13P6, RP11-343C2.9, RP11-403I13.4, PRSS51, SUGT1P3, CTD-2285G11.1, HMGN2P35, CTC-295J13.3, DUXAP8, OR52H2P, ENPP7P1, RPS10P14, C2orf42, OR2A4, AC009120.3,
PFN1P3, KRT18P60, RP11-382B18.5, INHCAP, RP11-686G8.1, UBE2L2, ENPP7P3, FUT4, RP13-210D15.9, PPP1R2P4, ALG10, CD99P1, HSFY2, GRM5, RP11-157L3.6, CCDC192, PFN1P6, MRPL35P3, XX-FW81066F1.2, UBE2Q2P6, SPINK7, CYP4A27P, RP11-402G3.3, FAM91A3P, AC005779.2,
LCT, AC007389.1, DEFB109B, AF001550.9, RP4-614O4.11, RP11-84A14.6, MIPEPP3, NBPF5P, DPPA2P4, C3orf85, OR6F1, RFPL1, RP11-672F9.1, CYP4A26P, PDE4DIPP4, DDN, RP11-433C9.3, OR7E12P, RP11-64D22.5, RP11-404P21.9, UGT2B17, AC092798.2, RP11-119D9.4, ALPI, RP11-403I13.9,
PTP4A1P6, CSPG4P5, PPP1R2P1, GLUD1P2, OR2A1, RP11-586K12.13, RP11-741G21.1, RPL7P42, RP11-343C2.7, BMS1P17, BP-2171C21.2, RP11-330M2.4, RP11-23J9.6, CPLX3, LGALS9DP, CEACAM20, CLVS2, RP11-346M5.1, AGAP13P, RP11-474N8.9, RP11-605P22.1, RP11-77K12.5, AC093724.2, GPR61, AP005242.1,
RP1-37E16.12, HMGN2P38, RAB40AL, DEFB109A, RSU1P2, RP11-303G3.6, MS4A15, AC007272.3, SI, RP11-231C14.6, RP11-74C1.2, RP11-885B4.2, GLUD1P6, FAM25A, RAC1P2, RP11-848P1.9, SLC39A12, ANKRD62P1, SERPINA15P, ZNF432, HNRNPA1P7, ZNF324, ANOS2P, LINC03124, CTD-2666L21.1
